# PMC3709125 F1

Organism: Homo sapiens
Source: Enrichr library PFOCR Pathways 2023
Set type: genes read from a pathway figure of a published paper
Resource: https://pfocr.wikipathways.org/

Genes (24):
WNT4, DHH, PGC, PGD, FST, SOX8, PTGDS, SOX9, GATA4, CBLN4, SRY, MAP3K4, ZFPM2, STRA8, CYP26B1, NR5A1, AMH, FGF9, RSPO1, FGFR2, CBX2, DMRT1, FOXL2, VNN1

Study: PMC3709125
